Transcription factor: ZHX2 (zinc fingers and homeoboxes 2)
Organism: Homo sapiens
Source: TFLink, small- and large-scale evidence (part 2 of 4)

Targets, continued:
DYNC2H1, CHST3, OGA, COX16, GABRE, AP4B1, THEM6, EXOC6, SPMIP4, RINL, CCDC125, PTK6, RTKN2, SMC2, CENPL, ARHGAP42, SKIDA1, NADK, RFX5, TPRG1L, ANXA5, LIAS, HIGD2A, VPS36, BIK,
PAK4, ACVR2A, COPS4, TMEM256, MPI, HARBI1, ATG4B, SDF2L1, KMT2E, UTP23, WDR75, GRIP1, FIG4, CDIN1, AFG1L, ZMYND15, GPBP1L1, SYNJ2, TRBV14, GTF2IRD1, MFSD1, TMEM179B, C1QL4, NAA60, LINGO1,
DPP4, PRKAG2, NFX1, TMEM43, PKNOX1, TAPBPL, KDM7A, TTL, ASF1A, ACP7, PDLIM5, CHAF1A, ZNF185, RPL35, PDE4C, NID2, BAG4, NME3, INPP5B, SPON2, USP7, ADCK2, CTPS1, FBF1, PTMA,
CALM1, SDHC, TTC39A, ID3, HEATR5A, ZNF71, CRLF1, LYST, RPL11, ZFPM1, PGAM1, TAF1C, SMIM1, OPN4, FABP1, RCOR2, PTRH1, ATP6V1B2, UCK1, TMEM25, CHPT1, ZNF282, CNRIP1, TBC1D32, ZNF790,
KRTAP10-6, HPS1, LHX1, EIF2B4, ACAT1, TMEM70, CYTH1, GOLGA8A, ATG9A, DUS4L, MAP1LC3A, ABCA2, TLL1, MRPL58, DSG2, BROX, NEMP1, ATF7, RNF41, EOLA2, COQ9, GLMN, SREBF2, PAX2, TOP3A,
NRP2, PEAK1, COMMD8, TATDN3, SPTBN1, TENT4B, EXOSC5, NAALADL1, IMMP1L, MGAT4B, BHLHA15, RSAD1, TSPYL1, UNC5A, GPR108, SMIM26, ANKRD36B, SLC4A11, ADGRL4, CCNJL, ASCL2, B4GALT3, MED13L, TMEM248, RBPMS,
MXI1, ZNF75D, AKAP10, ARNT2, LMNTD2, SNX6, PSTPIP2, ZNRF3, CERK, TNIK, LDB2, DHRS12, TMEM231, STRN4, CEP41, SLC34A2, SH3PXD2B, JMY, TUBGCP6, ZNF773, DNAH6, RMDN2, LCORL, ALOX12, ZNF853,
FDXR, PDIA3, TMEM79, GTF2IRD2, TM4SF5, SLU7, SEC62, EIF6, EPS15L1, ZSWIM9, AMOTL2, IER2, AHCTF1, MRPL16, SNRPA1, SETMAR, NOS3, ZFR2, ARL15, MTFR1L, ALG5, CHCHD3, CC2D1B, CAMSAP3, MTNR1B,
ATP2A3, RCCD1, NBPF1, SYT7, HDAC8, KLRG1, MYO1C, RPS20, FBXL19, TEKT1, TRAPPC8, ARVCF, PRKAA1, SULT6B1, SLC71A2, TDP2, MT1F, GEM, TMEM170A, FAM221A, STX12, ARHGAP45, HIGD2B, ZNF449, TYW5,
POLM, H2AC18, POU4F1, TRIM69, HMG20A, FIMP1, PIK3IP1, NACA2, LGALS2, HUS1, CDKN2D, KIAA0319, PTTG1, ELAC1, POLR2G, RAB24, TEFM, SAAL1, FZD4, CCDC28A, CNPY4, EEF1D, CATSPER2, ZNF622, EIF3H,
HMX2, TAF10, ZFP36L2, CXADR, SS18L1, SMAGP, SSH3, STAT5A, MYL12B, TPST1, ARL5A, SLC27A4, POLH, ESD, COX5A, LIN7A, POTEC, WASHC4, KIAA1671, TRIM28, FAN1, HAVCR1, ADD2, GNG3, KLRK1,
RNASE8, GGCX, PIDD1, ARMCX5, VAPA, ANXA2R, TGIF2-RAB5IF, YAP1, GPR156, KIF21A, ZNF587B, BCL6B, RDM1, LETMD1, MTX1, MTLN, EHHADH, ZNF317, MIOX, PPT1, SEC22A, C11orf98, GSTCD, UBE3B, ZNF333,
FRK, GALNT2, SHPRH, GRB14, KLF6, TULP3, COA6, ANGEL1, GRINA, ERP29, DCK, VPS26A, PFDN2, TSC2, UQCC3, SRA1, PBX3, FAT2, NCBP2AS2, PLS3, ZNF260, CRTC3, TSTD3P, MAB21L4, ASB7,
CENPT, HIVEP3, H2AC20, BDP1, RCBTB1, XPA, GABBR2, LHX2, LCA5, EIPR1, RASD2, NTNG1, ARHGEF17, EIF4G1, LGALS4, UHMK1, RBBP5, CDK15, LRRC61, UBE2E1, DOCK10, DDX1, PPP4R3B, SETDB2, EFCAB6,
CA11, CDC42BPB, ATP11A, TCERG1, GGACT, FAM78A, CSTF2, MRPS18B, RPLP2, SNRNP35, ZNF775, GALNT14, COL7A1, PSMD5, IARS1, PCDH1, IMPDH1, RFX2, PCSK9, ACOT9, MAPT, ABCB10, DLK1, QDPR, PARM1,
RNF103, KIRREL3, SGK1, ATP5PO, GSTZ1, PDE8B, FANCA, ZNF281, CENPU, LHB, PLAA, RNPC3, METTL1, RBP4, EPHB3, ZNF292, AGBL5, TRIM32, HDAC5, FGF8, EEF2K, TIGD6, CDS1, KRAS, NDUFB11,
RAMAC, GNAI2, PRKD3, SPATA20, SLC35E1, BRSK1, RPL26, DGKZ, NOP14, CASD1, TMEM182, LPAR1, CA7, SLC35A1, CEP104, ANK3, TSPYL4, USP35, WDR45B, IST1, BTBD6, SLCO4A1, DMRTB1, EZH2, INTS8,
ARL5B, IFFO2, WBP11, RGS5, SNRNP27, RPLP0, FDPS, XPO1, C2, DNAJC2, MAPK13, PAK2, EIF5, GMPPB, VMO1, BLOC1S3, SLC25A18, GSN, WAPL, DNAAF19, SLC33A2, PDE5A, ADRM1, ARF1, RCN3,
SLC25A3, HAS2, SPOCD1, PRDM11, FADD, TCF4, CYP2D7, TMEM14C, MTHFS, PIEZO1, SRF, RNF20, ANAPC1, DTNBP1, PSMB7, SLC17A7, TNKS, DENND2B, DCAF12, SHROOM3, LIN54, PRADC1, AMIGO1, NDUFS3, ARHGAP18,
HSF1, PAK1IP1, SHISA6, TFAM, UQCC5, MED6, FPGS, EMP2, ARRDC4, P2RY2, POMT1, CCDC6, TMEM11, EFNA1, CCDC191, SMPD1, MCUB, ZNF343, WDR41, ATOH8, OPA1, TFAP2A, COQ8B, CPLX1, NFKB2,
DDB2, NAF1, MED16, KIF27, CFAP263, NFIL3, PPP3R1, PRPF19, CRACD, CABP7, GRK2, FGD4, NPC2, TRIB2, PRRC1, VAMP3, GPR155, ERCC6L2, OGFOD1, KLHL22, APOA1, MRPL4, NDEL1, SLC26A5, CEMIP,
AURKA, MED24, PRAG1, OXR1, RIOK3, SUPV3L1, ZNF813, ATP10D, PPRC1, CCDC34, RMI1, HSPA1B, PREB, ASB3, ADCY1, DNLZ, NFATC2, CYBC1, WBP1, B4GAT1, RNF19B, MRTFA, UBE2C, ARMC7, LRBA,
ZBED3, MROH5, SPIDR, AFMID, TBCE, NCBP3, DENND6A, ERG28, FADS2, P2RX2, OSBPL8, STPG4, TMX4, TYSND1, XBP1, WRNIP1, APEX2, ATXN3, PNCK, C16orf86, RUSF1, PPIP5K2, SYMPK, CDPF1, BET1,
PGD, MAN2C1, MPHOSPH6, ZCRB1, ACACA, DNASE1L1, ATP6V0A2, SLMAP, RNF115, BACH2, TZMP1, SEMA3F, MTOR, HIP1, VDAC2, SUCO, MED20, TADA1, RPS10-NUDT3, STARD5, PITHD1, MADD, ETFDH, UBA6, C16orf46,
GPC5, LGR5, F7, GADD45B, ALDH16A1, SLC12A7, CISD3, MRM3, DTX3, CA5A, ZNF665, TBX4, TNIP2, ZNF382, GSPT1, AJM1, ZNF148, RPL37A, ACP2, ST14, ZNF772, DYNC2LI1, ABHD16A, SYPL1, S100A16,
CD59, ANAPC4, CCDC181, LIG4, RRAGC, ZDHHC7, KCTD3, NFKBIL1, FANCI, NALF1, ESCO2, DYNC2I1, DGKH, SMG9, RPSA, TRDMT1, GOLT1A, TXLNB, VPS4B, ELL, GATA6, PPP2R3C, MSH4, PSMD11, SAMM50,
COPB1, SNAPC1, MED10, PPARD, STOX1, FBXL12, MT3, CASC3, CX3CL1, ZDHHC8, AGA, GOLIM4, TCEANC, ARPP19, BIVM, RAD9B, SOBP, ERCC1, SLC37A3, CLTC, SLC2A4RG, CTCF, SPIN3, PCNT, CHMP1A,
RYK, LARP4, TRA2B, DDX49, COPS9, WDR19, PLEKHA2, RSRC1, EZH1, HS3ST3B1, PPP2CB, FDFT1, CRCP, SLC38A5, ZNF362, PROC, C15orf40, CNN2, C2orf69, EPG5, ERBB4, C2orf76, GRK3, ENTPD7, ZNF609,
DUSP6, RRAGB, KMT2C, SPC25, LIM2, NCSTN, ISOC2, PSCA, ESPN, UGT2A3, TTC8, ARFIP2, TAF15, CAND1, VAX2, YARS2, CAPN2, FAM174B, JUP, TNK1, ATP9A, IDH3B, CETN1, AP5B1, AKIRIN2,
KCNH4, BCL2L11, FBXL4, ZNF711, N4BP1, NOL11, ZNF436, FAM3A, POLD4, SP4, RC3H2, MORC4, PLPP1, HHEX, PTGER4, AP2M1, ZSCAN2, KCNB1, MAD1L1, SOX8, AP1M1, ORC2, QARS1, PPWD1, PINLYP,
ISL2, CROT, RETREG2, CCDC134, ASAP1, MSRB2, CCDC169, EXD2, POLR3F, ADAM19, FAS, ERP44, PCF11, DPY19L1, ANP32B, ENTPD5, NHP2, SERP1, SH3RF2, LCN12, MEGF6, DNER, LAYN, TES, UPF1,
MAPK8IP2, SUFU, KIAA1191, LDHC, CCNP, AP1S3, COL14A1, TMEM67, SEMA6C, ARF5, PHIP, MYL5, DPF3, C12orf56, TCF19, SZRD1, KBTBD2, RNF146, RBMX, ASXL1, GLA, GARIN5A, UBE2R2, RAB1B, RPS6KA4,
PMS1, VMA22, RPS4Y1, NAT16, TMEM131L, DNAJC21, RYR3, DFFB, CCER2, DOT1L, NUP37, GPC6, AKTIP, TMEM9, CHST10, EPDR1, NDUFS1, CDKAL1, CCHCR1, MTREX, PLCH1, GBF1, ZSCAN12, ATL2, FXR1,
MAPK3, UNK, VTI1B, PDPK1, MFAP3L, JAGN1, ZDHHC3, C10orf90, PPM1D, ZWINT, CLPB, UBE4A, TMEM209, POT1, ANKMY1, XAB2, NOP9, PLEKHO1, AP3D1, ZBTB12, RALA, CYB5R1, AHSA1, PIWIL2, MACF1,
ZKSCAN5, SSH1, PFKM, EIF3B, NAB2, DCUN1D1, ZHX2, MTR, RND3, ATP6V1D, SLC15A2, SERINC3, TMEM218, SLC66A1, TMEM179, CRYGD, KMT2D, GRK5, MAML2, ACYP1, MXD4, STK36, ACP1, RPL14, ABCD3,
PRDX2, PHPT1, C19orf47, G2E3, C19orf48P, ZNF625-ZNF20, TAF6L, FASTKD2, ARHGEF1, PRICKLE4, KIAA0753, RALGAPA1, NENF, KRABD2, POC1B, NUP210L, S100A10, TDRD7, ARL1, LRRC75A, TTLL12, ARHGEF7, PAFAH1B2, UPF3A, DVL1,
BAG5, GM2A, PDHA1, POLE2, FUCA1, MIGA2, SLC4A2, SUPT5H, RAX, ST3GAL2, POLK, ULBP2, FAM168B, GARNL3, HLCS, BRPF3, AAGAB, CTDSP1, GINS1, DHX8, N4BP2, MIR1915HG, DBF4B, TMED8, GSTO2,
TRIM7, CTNNA1, TTC12, MICAL3, HDAC3, GLP2R, RBMS3, VSTM2A, TUBB3, HMOX2, ABCG1, RPL3, BNIP1, CDH2, KCNH1, TMEM87A, FAM20A, PDPN, CHPF2, SDHD, ZC4H2, MIA3, TNFRSF10D, CEP192, SIK2,
FOXN4, PIGA, CCDC171, WDR5, DDX54, CLK3, TMEM234, GPAT3, LYSET, PLAGL2, SMAD9, ORC3, BEST3, ARPIN, CREBZF, FBXW11, CRYBG1, CIB2, MAPRE3, MTMR10, TPM3, TLK1, H1-2, ZNF568, TMX2,
PCDHGA6, SAMD3, FKTN, CTNNBL1, RWDD3, CYLD, MRPS25, BAK1, MDH2, RNF135, P2RX6, SMAD6, BCAP29, TENM4, DMC1, MMP15, STK16, INF2, BBS9, UQCC2, UBE2W, PCGF1, NDUFB10, MAGI3, EHD2,
TBC1D10A, SPRY2, ITFG2, GAPDH, ABITRAM, SPRED1, LRP12, KCNIP1, IMMP2L, CYP39A1, SCAI, CRAMP1, MAN2B1, MIS18A, NAA50, PRPF18, SHANK1, WDR87, DYNC1LI2, PPP1R3C, TMEM140, PKIG, TBC1D16, STPG2, SLC35H1,
CRYZ, ALDH2, GRPEL2, ANP32A, SLC22A23, RPL7L1, RERE, PHLDB2, FNDC3A, CIMAP1C, ISG20, TLCD1, PBRM1, SIRAL2, LNX1, CPNE1, DPY19L3, IARS2, OSGIN1, SCFD2, LIMS1, ABHD1, TMEM254, C2CD2L, STAG1,
ABCB1, MCRS1, TOR4A, SDC3, ANKHD1, GPR63, KIF9, TMEM128, LTN1, THOC7, POP5, FASTKD3, ERBIN, LEPR, FNDC8, PAN3, PROSER1, ATG4A, ATG4C, HES2, TNS1, CBLB, TUBB4B, SRRT, B4GALT5,
MEFV, MTSS1, WASHC2C, ZNG1A, IGBP1, BICD1, CALR, GRSF1, FBXL8, SPICE1, PNPLA5, ZNF623, HDAC4, SAMD4A, DCTN5, CGNL1, NUDT15, CPSF2, HPCAL1, SH3RF1, SNRPE, MAPK15, RNF220, FIBP, CCDC28B,
GRAMD2B, FAM120B, ZNF398, ZFAND2A, GNA13, OARD1, XPR1, TMEM59, CFAP68, SPHK2, ZMAT2, ARSG, PRPF8, UQCRC1, ATAD3A, ATXN10, PHF19, BRCA1, PANK3, CES1, ZNF420, PLIN5, HECW1, PC, AP1AR,
FBXL18, PPM1H, YTHDF3, SLC39A3, ADK, SCGN, RP1, KCNN2, THNSL2, THAP8, LRRC37A3, APC2, C8orf82, NOL8, TIFA, PNMA2, TGS1, ABI3BP, TMEM115, ROR1, LYPLA1, GCNT1, NAP1L5, ZNF17, NFE2L2,
ZBED4, CNN1, MSRB1, HIRIP3, PRR16, ZIC5, HSPA9, YPEL5, PAM16, ZNF69, TMEM269, STXBP4, MFHAS1, CCNJ, MT1E, INTS11, MAPK9, ITIH3, ZNF419, ADGRB3, SNAPC4, HSBP1, GRIK2, PDIA6, PHF11,
AFF1, PSMD1, PHLPP1, VPS45, TOE1, ACSS2, MTF1, C6orf52, KLHL27, PIGO, DPYSL2, YOD1, PARS2, HDAC6, CYB561A3, PYGL, NSL1, PIK3C3, EIF4A1, C2orf15, CADM4, ZFP37, ARHGAP33, CDH23, CCDC91,
PPP1R18, ATPSCKMT, SCT, MIX23, RAB20, VNN3P, SLC25A19, SNRPD2, PLCB3, ABHD14A-ACY1, ACTR5, SOX18, STX11, ZNF321P, PEX11A, INO80B-WBP1, EMC8, YBX3, NDUFC2-KCTD14, AGMAT, PAQR4, EPHB4, GMPS, SERF2, SETX,
CLDN16, RNF7, PDE2A, GDPD1, PYROXD1, FAM47E, PPEF1, MRPS35, FUNDC2, SPDYA, HERPUD1, SNRK, GFOD2, ATP9B, PTPN12, BABAM1, FA2H, SWI5, OTUD1, CNEP1R1, PPP1CB, EFCC1, TIPRL, UBR5, BCL2L12,
HSPA1A, RELT, C1QL3, TTLL13, ZBTB46, RNF215, ESF1, NET1, ABCA1, AEBP1, GOSR1, PIGM, MORF4L2, GAR1, BICRAL, TEX30, POLR2K, VXN, KCNC3, TP53I11, TAPT1, IL18R1, ADRA2B, CFL2, B3GALNT2,
NFYA, TXN2, CNST, RGL1, NSMCE1, GPR39, THNSL1, POM121C, RFX7, TMCO6, AFTPH, FKRP, MTCH2, ZNF592, GOLGA7B, HMGXB3, IFT52, TBC1D12, MICOS13, POLG2, PRR4, SPP1, WNK2, SNRPD3, DOHH,
EPS15, DGCR6L, PIP4K2B, SLC6A8, INTS15, CASK, CARS1, PPP2R2B, MICALL2, EXTL1, CYTH2, TSG101, SLC23A1, SLC38A7, DRC4, MELTF, CASKIN1, HLTF, EXOC3L1, EBNA1BP2, ZBTB20, DEPDC1, AK2, ABL2, IFTAP,
TOMM22, ERMARD, SLC30A4, RHPN1, CAMK2G, ZNF512B, TOM1L1, NUP205, RNF175, CCDC142, YIPF1, UPP2, TMSB15B, ARHGEF37, VPS41, B4GALT6, UBALD2, BTG2, HEG1, IQCC, CEBPZ, AMDHD2, MLLT1, SOCS4, SCP2,
LIPT1, SSPN, ESRP2, BLCAP, KLK2, POFUT3, ASTN2, PNPLA7, EP300, CDIP1, PALB2, DTYMK, PEX14, COL9A3, DHX35, SLC25A48, FRAS1, ENOPH1, RIOK1, L3MBTL4, NMD3, NKX6-1, CSTB, CDK16, SGSM2,
DR1, PPP2R2D, ZNF830, MPRIP, KRTDAP, ZNF625, LRRC75B, RABL6, RNF121, TREX2, CMAS, SLC2A8, CHD5, MRPL19, CWF19L2, SACK1F, DRC10, CEP295, GANC, KMT2A, EEF1E1-BLOC1S5, RHOQ, BRD4, CCR7, DENND1A,
UBTD1, LSM14A, HNRNPH2, COL4A5, NDUFS8, CHMP3, DBP, SMAP1, PPFIA3, ZNF630, NEMF, AP1G1, FAM229B, PIK3CB, PRM3, COBLL1, EBPL, SPEF1, CCDC90B, YWHAH, PRAM1, ZNF839, SRRM5, TMEM44, RAB2B,
MORF4L1, CCDC13, APH1B, GSC2, CD164L2, CAPZA1, BOD1, PPP1CA, DDX59, BRK1, MMADHC, THOC1, MAK16, DUSP28, CLUL1, GRN, CORO2A, ANGEL2, NDUFAF5, ITGA7, RADIL, CHSY1, PACS2, AIRIM, SEC61B,
PPAN, CHEK2, SETD9, ZC3HAV1, DOCK9, SOX9, RSAD2, VAMP8, EML6, OGDHL, CACTIN, AANAT, PQBP1, FAM161B, KLF11, EIF1AX, WDR54, ZNF250, TAMM41, STEAP2, FKBP6, REXO4, DDX55, ZFP30, ALG12,
PUF60, NNMT, ADAM32, LAMP1, ATP8B3, ZNF687, FAM120AOS, CNNM3, WDR55, CTU1, MBLAC1, NBPF26, THAP12, PECR, ARMH3, DMKN, EEF1E1, SYT6, ADIPOR1, PMP22, PRPSAP1, SUPT3H, TBP, CS, CCDC136,
ATP6AP1, GLTP, GK, PRMT9, CAAP1, ARMCX1, ALMS1, ATP6V1G1, YWHAG, LAX1, ZC3H4, VPS37A, MRPS2, MRPL53, RSBN1, CENPS, ZIM2, FAM133B, PLK3, MRPL32, ZNF780B, EDRF1, ASCC3, PRRT1B, MISP3,
QSOX2, C12orf76, SOWAHD, TAX1BP3, C4orf36, PALM, FAM217B, FBXW8, YY1, ZDHHC17, ALS2CL, SLC30A1, CFAP97, ANKHD1-EIF4EBP3, CCDC43, BLOC1S5-TXNDC5, CCND1, BCAR1, PRAME, TDRD1, SLC5A10, NECTIN1, RASGRP2, ZNF275, NCAPH2,
IL17B, TMED1, GSAP, ZNF177, SCFD1, ZNF189, TUT1, RNPS1, ADCY7, TRMT10A, FBXW9, SPATA2, ZNF786, ADIPOR2, CACNA1C, TESC, ATP2B1, RBM15, GLRX5, STX5, LRWD1, FYRD1, RALGAPB, NUP85, ADO,
ZNF703, DYRK4, MUL1, SPSB4, SEC24A, MLX, DDR1, PRDM1, LIMS2, ZNF318, PPP2R3B, PRRG2, DZIP3, NAPB, AHRR, TMEM220, ATF2, SDHB, TRMT1L, MRPS5, IGSF9, TMEM235, LRRC71, RNF114, RCHY1,
CHURC1, OVOL2, PDK2, DNAJC25-GNG10, ZNF136, PRKDC, ABCA5, LLPH, PLEKHM1, C1orf232, ABHD18, ADGRF4, ABCB6, ZNF654, ZNF823, TMEM171, RPL22L1, CSK, ZNF563, SLC66A2, SHTN1, BAX, RAB11B, CDS2, RASIP1,
VANGL2, ACADSB, SPIRE2, INAFM1, CACHD1, H2AC12, DAAM2, NAGLU, FICD, RIC8B, YPEL2, NRDE2, LRRIQ3, SHISA5, GPN1, PSPC1, ASNS, GRIN2C, GRID2IP, TSLIG1, TTC31, SCRN3, THAP11, ANKRD40, STARD6,
PLEKHH3, CAPZA2, MTFP1, TTYH2, BHLHE41, HOXA6, IL5RA, RNF14, PPP1R15B, ZNF253, KYAT3, SUGCT, PODXL, CDK3, SPATA13, KIF3B, ANKRD7, HASPIN, ZFX, RPS14, ZNF652, TMEM238, ITGB4, SEMA4G, DNAJC19,
FGF11, RANBP6, NRIP1, STX8, ZNRD2, ADGRV1, DHX37, SLC4A4, CLDN12, TMEM167B, ACLY, MEF2B, PRIM2, PRR23C, P4HB, THSD1, HUNK, ANKRD40CL, GALE, HCRTR1, CFAP410, BUB3, MLLT10, FFAR4, ATOSB,
MZT2A, CTSZ, VTA1, SKA3, TBCD, PCDH10, ATP5MC3, EIF2AK4, DAD1, MACIR, TOMM7, ZNF808, RARA, PNPO, SLC39A9, UBXN2A, LRP11, STAG2, MARCHF5, CALB1, NR4A2, INSYN2B, PEX7, RBM22, NOM1,
CACNG4, NATD1, ZNF569, ASPDH, PTPN11, SSNA1, ZNF286B, TNRC6C, BICDL1, TINCR, FNTA, SIRT2, SLC17A5, FRMD6, RPL18A, DSN1, FKBP1A, PSMD10, NAA80, GLT8D1, ZNF316, MAP3K12, BAG1, TRUB2, NOL3,
GHITM, PPP1R3B, LRRC45, CPAMD8, SSU72, SMG5, SLFN13, ACOX3, CWC25, TRAF3, COMP, PRMT1, ZYX, ZNF79, JAG2, TPI1, MARCKS, FAM110A, ZNF891, HCN2, CEP135, FUT3, SMC1A, KCNIP4, NBPF11,
TIMM29, MTRR, TKT, GRWD1, FAM185A, PLEKHA7, LRRC43, NPLOC4, POLR1H, MRPL3, DDX19A, ANKRD16, RPS15A, MLYCD, MCM4, PTPRN, TAOK2, RAI14, VBP1, RNF151, TAF7, KRCC1, SAP30L, BDH2, WWC1,
SDC4, IKBKB, TFB2M, RBPJ, RANBP1, PKN2, COX11, RBBP8, RIOK2, FAM174C, MIA2, SLC3A2, CCDC74B, KBTBD8, LHPP, TERF2, ERAS, SYNJ2BP, FAU, SLC9A8, TM4SF19, DPF2, MTCH1, FAM135B, NGEF,
MEN1, FAM216A, ARB2A, PRKCE, ZNF324, H2AZ1, CLDN6, SLC14A2, LRRC49, JMJD8, PICK1, RCAN3, PRKRIP1, PRORP, COA8, ST13, CREB3L2, SLBP, SMIM12, APOC3, MCMBP, NUDT19, SH3BP5, GPATCH4, ANKRD46,
TRAF6, TRPM7, HNRNPA2B1, ARHGAP21, RGS7, SDR39U1, ABCB8, AARS1, EXOC2, LNX2, AAMDC, MON1B, LRRC8A, PRKN, LZTS2, R3HCC1, RAPGEF1, ZNF549, NINL, LACTB, ZNF354A, LCLAT1, C1orf74, PLOD3, DHRS4,
FNDC4, SERTAD3, TST, ZKSCAN4, GATD1, RAB43, SLC50A1, ABCE1, MTA3, KDF1, HEXIM1, FCF1, NUTM1, ATP5MF, R3HCC1L, USP3, SELENOM, SYT8, MARF1, GATM, HSPA4, MRPL1, PHF2, ACSL5, CRYL1,
KLHL4, EDA, ARL14EPL, PHACTR3, CD22, ACTN4, CEP83, INPP5F, MFN2, SLX4IP, ZFP69B, COMMD7, MTPAP, ZFAT, TMPRSS11E, KIAA0930, FBXL9P, SERINC1, BNC1, HSPA14, TTYH3, UQCC1, ERI3, PNPT1, AVPI1,
GPATCH2L, DROSHA, MAMDC4, MIMS1, NUP214, CORO7, CLPX, TRAPPC2, RPE, NIPSNAP2, RHOBTB2, SOS2, ACTB, KIF1B, STARD4, NDUFC1, TRMT1, PDPR, PHYHIP, MPHOSPH8, U2SURP, CDC25B, SULT1C4, LAGE3, KCTD5,
PGM2, KCTD11, NXPH3, SCN8A, KCNN3, MNMIP1, CGRRF1, EGF, TMEM167A, ITPKA, KCTD15, ZNF624, CDKN2C, HIBCH, MTERF2, TCIM, STEAP3, TRMT61B, ALKBH3, MRGPRF, ALDOA, PTBP3, RELB, RRS1, ZNF484,
LRRC47, SEC23IP, TRPM4, CHAMP1, TMC8, PRR12, HJV, PNRC1, CTIF, KIF3A, CXCL16, PPP1R14A, TSSC4, ZNF620, RTEL1, CSF3, SERPINB8, JADE2, LOC441493, CD300LG, MIER2, SCAND3, PAQR3, RHOBTB3, WDR44,
PNO1, ABHD2, SH2B3, PLEKHG1, AQP5, DGKE, UBN2, DNAI3, BCL2A1, EGR1, OVCA2, IL4R, POLR1C, CA13, ZNF850, KPTN, BOLA2, CYRIA, TARBP2, ZNF264, PHC1, PHF7, NDUFA2, SLC30A6, NHS,
SANBR, BAP1, CWH43, CREG1, RSPH1, PCBP4, INTS6, SHC3, CYP51A1, BCKDHB, NTF3, CFAP96, CD6, CCDC71L, SMYD2, DMXL2, PLAGL1, MAP4K4, WDR81, RIMS2, H2AC25, ZNF335, VGLL4, RGS2, HAUS4,
ASGR1, PKD1, UTP4, PEX26, PGAM5, PPP2R5C, DHRS9, PRR23B, MACROH2A1, CNDP2, ATE1, IQGAP2, CTU2, TMEM87B, EXOSC8, C9orf40, NPW, TLK2, ANKRD1, ARFGAP2, ZPR1, ARRDC3, CCDC47, FBXL13, PLA2G4B,
PSKH1, ARHGAP29, TMEM178A, C2orf92, RABAC1, NCAPD2, JARID2, SYN2, MOCOS, HLX, HNF1A, ANKRD13C-DT, TRNAU1AP, LAMTOR3, PAN2, KDM5A, TIMP1, MTHFSD, ANG, CCDC159, KDM3A, CHDH, UNC93A, ZNF638, GTPBP4,
SAV1, CHD7, ARFGEF2, EXOSC10, TMEM9B, WDFY3, ZNF593, FAAP24, MAEL, DIAPH1, TRAPPC5, TNRC6B, CTNND1, NCAPG2, CYB5A, UBE3C, GRPEL1, VPS37B, SRSF11, HOXA1, GREB1L, STK31, F5, C8G, CDT1,
RTF2, MYC, FAM151B, PIAS2, TBC1D2, PPP1R27, SCN4B, PTK7, SH3GL1, SGPP1, SLC60A1, ZNF251, SPCS1, PPP1R13B, NDUFA9, CMBL, ZC3H7B, RNF169, ACYP2, C20orf203, SEC14L4, SLC35B3, SLC7A1, SPSB3, LPAR6,
SHF, RPL27A, EPB41L4B, CEP170, GAP43, FOXL3, MAPK6, PSMA5, EIF2B3, DOLPP1, NCBP1, TUSC2, ALPK2, EPB41L5, NUDT2, CES4A, RBBP8NL, ZNF83, ZDHHC16, RAB3D, SAMD5, TMEM240, ZNF699, GDAP1, FAM111A,
SLC25A20, MARCHF2, MST1R, TMEM151B, NPRL2, CPM, NPHP4, C1GALT1C1, LMBRD2, ELOVL2, ZNF77, CTH, AP3M2, SPATA6L, GPRC5B, ZNF428, PLEKHJ1, CPEB2, DPM1, PTGDS, PHAX, IFNGR1, CCNA2, RRAS, GALNT1,
IQUB, GMEB2, FUBP1, DDX10, GPATCH2, SRP19, IFT74, RIBC1, HMGN4, GDF7, IL32, C5orf15, LPP, GLB1, PSMC3, ABT1, CNOT4, PEDS1-UBE2V1, SCML2, TNS2, COL9A2, FAM32A, PANK4, RAD51C, ZNF221,
AIF1L, USP46, ZNF410, TULP4, CHTOP, CFAP99, RRN3, MMAB, UBAP2L, GNL2, RPS6KA3, ZNF296, MICOS10, ANO7, GALT, LRRC27, ZFTA, BTBD7, BCAS2, USP32, NUF2, SDE2, IL17RB, EVX1, CAV1,
KIAA0513, LY6G5C, PTX3, RNF130, CRAT, ZNF142, RBIS, ANGPTL8, IKZF2, KLF7, PABPC1L, SHANK2, ZNF277, KLHL21, NTSR1, BRME1, SNX18, MORC2, MGMT, PLPP7, LRRC73, CCDC148, MED15, NUP88, OST4,
TUFM, AGPAT5, HSPA6, GZF1, CELF5, LDHA, PPP1R35, MTIF3, CCDC93, RIMS3, CMTM1, MAD2L1BP, SEC24B, MFSD6L, PAFAH1B3, OFD1, GSS, ACTG1, KHK, NUDCD2, RSPRY1, CNTD1, PSME3IP1, ARFIP1, STMN3,
ZNF358, CLIP4, HDAC10, STAC, QPCT, CEP131, SGTA, ZBTB44, IFT140, IRF3, ICMT, DCTN1, LY6K, UAP1, CKS2, CD8A, PWP1, PTOV1, TESMIN, RIPK1, CPED1, SLC35G6, ZNF843, MET, ZNF175,
FAM13C, ZFP82, LOC730098, GRB10, CREBL2, C17orf58, RAI1, CETN3, ATXN7L3B, UIMC1, RHNO1, ANKUB1, TATDN1, WDR36, TENM2, FANCG, TBL1X, PLPP2, FSAF1, CARM1, MTRF1, TEX14, PPP1R13L, ARHGEF4, RFLNA,
PIK3CA, CARINH, PPP4R2, MBD4, TSR2, PPIL4, ZMYM2, TSC22D1, RPL17-C18orf32, ZRANB3, UPK3BL1, HSD11B2, NDUFAB1, DGKG, NSA2, TSKU, TEKT4, ATP5F1B, IRAK1, KCNAB1, UPF3B, TRPT1, SERPINB9, GGT1, SETBP1,
OLFML2A, ST6GALNAC2, ZNF106, ITM2C, TADA2B, TRIM23, COASY, SUGP1, NTN4, MCUR1, SGCB, CPQ, ZNF57, GMCL1, PPID, PRPS1, MTCL2, KCTD9, LCMT2, EIF3L, IFITM3, PTPN9, GSTO1, IRF2, UBXN7,
DHX16, UBAP2, IL21R, FARSA, DDX50, RB1, MED17, IFRD1, COA7, ASB9, TPK1, FSD1, BCL2L1, RPS10, TRA2A, UBQLN1, HDIP1, UBXN6, ATP6V1F, CCDC85A, KIF7, MRPS7, SETD3, ZNF862, SF3B1,
GTF2H2C, KLHL23, LSM1, STAT5B, DNAJC28, FUS, TEN1, FAM219B, TAF11, POGLUT2, JUN, IL13RA1, ALKBH4, POLB, CCDC187, PPIB, PLEKHG6, TXNL1, MAST1, MAPK8IP3, USP18, ACTL6A, PPP2CA, WDR20, ATXN1L,
PTPRB, TTC33, NDST2, SUCLA2, CDCA5, NIT1, SFPQ, LINC02694, ZRANB2, PSMA2, TAF1A, NUDT18, BAG6, ADISSP, PSMD13, TBX18, THSD4, ZNF589, PPP1R9A, HSPA8, UCHL3, RTL8B, SEMA6A, DNAJC14, S1PR3,
ZNF700, RCC1L, ELP2, OSGIN2, ZNF528, ALG14, CRYM, MXRA7, PFN1, UBN1, ILF3, ABL1, GNL3L, EIF4G3, RBM41, NPTXR, ZNF18, MAP3K14, DORIP1, IFT20, LYSMD3, ZBTB34, EPHX2, ZNF2, EDN2,
SYVN1, MAP7D3, CCNE2, NDUFB9, NCOA5, PCYT2, PRKRA, TXK, ACAD10, SNTB1, FEM1B, GSG1L, TMEM60, LEPROT, LNPK, F12, NANS, TMED10, ZNF75A, TTI2, ARL14EP, LDOC1, SNX14, APOC4, ELOVL4,
APLP2, KIFC1, ATP13A1, NDUFS5, KPNA3, PLD6, CR1L, UCHL5, PXDC1, TTC19, LRRC28, CTDP1, PKD2L2, TNFRSF4, OAZ3, CCDC157, RNF216, MTA2, KATNBL1, OTUB2, EIF3K, BNIP2, SH3GLB1, CACNA2D1, UBL7,
IDUA, AMD1, ALG8, ARHGEF2, ZNF33B, ARFGEF1, RPS9, GIPC3, RHOBTB1, MANBAL, SNTA1, RPL26L1, IFT56, DNASE1, KICS2, PARP12, HIVEP2, GINM1, ZBTB17, SNX25, DGKQ, CREB3L4, MRO, MEF2D, DOK4,
BHLHE40, MED21, PTPDC1, MAGEB2, HPRT1, WDR27, RNASE11, ZNF445, AP2A1, SIX1, SLC16A13, ADAM9, ZMYND10, SUPT20H, TMEM106A, PSMG2, SKP1, SLC12A1, NTNG2, SFXN1, FBXO46, MACO1, EXT1, PEX11G, ARRDC2,
SAXO1, CUL4B, CELSR1, EFR3A, ASAH1, NSUN7, ZNFX1, REV3L, MEPCE, SYCE1L, NTS, COL11A2, PDE4DIP, EIF4A3, PFDN1, TOP1, ATXN2L, NDOR1, NAPRT, TBL1XR1, KIF2C, TIMM13, SMPD3, DENND1C, CFAP276,
SAPCD2, RNF144A, ANKH, PTDSS2, CAMK2D, ZBTB48, MDM4, P4HA3, RNF185, EAF2, MRAS, NR1D1, GNPTG, RWDD1, ZNF646, DPY30, RBM42, LDLR, ABCF2, TBC1D2B, NRCAM, BCL6, DOCK7, NLRP12, EMC9,
KRT17, NARF, RNF24, CNTNAP5, CLDND1, MYCBP2, TYMP, TAF9B, C5AR1, ZMIZ1, USP8, DCLK1, TANGO6, TMEM221, SSRP1, SET, ORC6, SEPTIN8, LIPE, SOWAHC, SMC5, CITED4, WNT10A, CRIPT, MCM2,
SELENBP1, TOP1MT, IMPA2, HSP90AB1, DKK3, TMEM185B, CRYGN, SMPD4, ZDHHC11, NIPAL3, LCK, VRK1, RAD21L1, CHD8, AXDND1, MOV10L1, STMP1, ZNF143, YJU2, SLC2A5, ASPHD1, GEMIN5, HMGCS1, RAD9A, SRSF3,
GLB1L3, KLHL7, GATAD1, OBSL1, DKC1, SEC11A, PIGBOS1, EME2, DYM, H1-1, PSMD14, SERBP1, INTS12, RHEB, COPZ1, MRPS10, HPCAL4, ZSCAN29, FDX2, ADAMTSL3, RPS7, JUND, SYCN, MED27, ISG20L2,
LRRC1, MTG2, DPH3, FAHD1, BSG, METTL25B, SULT4A1, CLIP3, CEP15, CASP8, OGDH, LAT, KATNIP, NOA1, FNDC10, EMC6, PLCL2, ACTL8, PCIF1, NOL7, MRPS26, MTERF4, IFT80, SCN9A, MRPS31,
GCSH, MAPRE1, HEY2, ZDHHC13, SEC61A1, HNRNPU, BMP1, POLR1G, ITGA6, CYB5R5, LACC1, AGR2, ATPAF1, INTS14, TAFA2, PHYH, CARNMT1, ADCYAP1, BRPF1, HOGA1, NMT2, PGAP2, PACRG, KLHL5, AASDH,
SP2, ARID3A, IFIT2, CFAP206, UBE2V2, PCYOX1L, NDC80, RNF38, MPPED1, AHCYL2, XRCC4, ARHGAP1, HNRNPA1, TRAJ7, MDC1, TRMO, ARMCX6, ZNF597, PDCD6, MKRN1, RAET1G, RAB6A, SLC39A7, VPS35L, CCNH,
TTLL10, EIF5A, GRPR, TAFAZZIN, METTL14, DDX17, NXN, HGFAC, PIK3C2G, KIF26B, MUS81, GPT2, BRAP, EMC3, IFIH1, GAD1, SLC10A3, MYO19, SDHAF2, CEP152, SPECC1, IRX4, UBE2F, YIPF2, IRF8,
CFAP298, MRPS30, POLR2B, NUBP2, CCDC42, PGP, PARP1, NDUFAF1, ADORA2A, MVB12A, NLE1, MBIP, CCT4, RCE1, TMEM214, NFRKB, SECISBP2, SCYL3, LRRC32, SLC25A5, ODAD1, CDKN1A, EGR3, SPNS2, CCT5,
TRIM17, TIMMDC1, EFEMP2, ARPC1A, CCNYL1, NAA15, LRTOMT, DLL1, MSANTD3, DNPH1, CLEC16A, RCL1, RTBDN, ARHGAP26, ACTR6, HECA, RALGAPA2, KMT5B, TMEM97, APBB3, UBE2T, PIAS3, TRIM67, TRPC4AP, ASZ1,
TMEM120A, HADHB, FBXL14, ACAD9, SLC2A4, TPGS1, ZNF585B, MOB3A, SLC4A1AP, HCFC1, RAD23A, ZNF562, F2RL2, PYCR1, MGLL, DYNLL2, MTFR2, FAABTP, TBCCD1, TRAF1, KANSL3, ANKRD45, TANK, RAB40C, C1orf174,
EPHA2, ZNF426, TM7SF2, NEDD8, GKAP1, TMTC3, SMAD3, CHAD, FCSK, SNX10, CALD1, HOMER2, ZMYND8, ABCC4, PLBD2, GPR35, NLRP2, RAPGEF5, JKAMP, RBM20, NQO1, RPL13, OSBPL9, PLCH2, TRUB1,
FANCL, GLO1, ATN1, METTL8, ARMH4, USP24, GTPBP2, HRAS, EFCAB7, ZNF548, SRSF2, PER3, MEAF6, GOLGA3, TAC1, ATP13A3, ANGPTL4, CCNK, DBT, RPGRIP1L, ZNF223, BBS1, SRM, SLC35F5, FCHSD1
